# BLOC-1 complex

Organism: Gallus gallus
Source: Gene Ontology annotations
Aspect: cellular component
Evidence codes: IBA biological aspect of ancestor; IEA electronic annotation; ISS sequence or structural similarity

A protein complex required for the biogenesis of specialized organelles of the endosomal-lysosomal system, such as melanosomes and platelet dense granules. Many of the protein subunits are conserved between mouse and human; the mouse complex contains the Pallidin, Muted, Cappuccino, Dysbindin, Snapin, BLOS1, BLOS2, AND BLOS3 proteins.

Genes annotated directly (9):
- PI4K2A (phosphatidylinositol 4-kinase type 2 alpha): colocalizes with, IEA
- BLOC1S6 (biogenesis of lysosomal organelles complex 1 subunit 6): part of, IBA; IEA
- BLOC1S4 (biogenesis of lysosomal organelles complex 1 subunit 4): part of, IBA; IEA
- DTNBP1 (dystrobrevin binding protein 1): part of, IBA; IEA; ISS
- WASHC4 (WASH complex subunit 4): colocalizes with, IEA
- BLOC1S2 (biogenesis of lysosomal organelles complex 1 subunit 2): part of, IBA; IEA
- BLOC1S1 (biogenesis of lysosomal organelles complex 1 subunit 1): part of, IEA; IBA
- BLOC1S5 (biogenesis of lysosomal organelles complex 1 subunit 5): part of, IEA; IBA
- SNAP25 (synaptosome associated protein 25): colocalizes with, ISS; IEA

Identifier: GO:0031083
Parent terms: is a BLOC complex
